Transcription factor: ATF6 (activating transcription factor 6)
Species: Homo sapiens
Database: ChEA3 tissue library, breast
Content: genes co-expressed with the factor in samples of this tissue

Co-expressed genes (300):
RAB3GAP2, RPS6KC1, GFPT1, COPA, ACBD3, EPRS1, EDEM3, TTC17, LMAN1, FBXO28, EIF2AK4, PEX19, USO1, WDR35, MPZL1, FNBP1L, SERTAD2, PRKAA2, UHMK1, TMCO1, SLC71A1, SRP72, ATAD1, APPL1, FEM1C,
CLGN, LNPK, CTBS, CLCN3, TRAPPC11, DSG2, UTP25, ABCD3, TCF12, ZBTB38, GARS1, RNF111, BPNT2, PBRM1, CDC73, FNDC3B, CNN3, RAB3GAP1, BBX, TLCD4, TMEM33, TIPRL, LPGAT1, PAFAH1B2, PKN2,
SSR1, EXTL2, CDCP1, ENAH, NBAS, ZNHIT6, ARHGAP29, NCSTN, GNPAT, RASAL2, NIBAN1, RP11-598P20.3, SLC30A1, TMED5, LARS1, USP24, SPRED1, CD2AP, SH3RF1, INTS7, ZFP91, BBS7, VPS35, ZBTB44, GNB4,
DESI2, CLOCK, PDCD6IP, CFAP97, TOMM20, PIGN, IRF2BP2, KPNA4, RCN1, MMUT, SKIC3, DYNC1I2, DRAM2, RIOK1, SH3GLB1, GUF1, TMEM87A, ADAM17, SOCS6, NUP98, PDZD8, PIGK, UBA3, TARS1, SEPTIN10,
MANEA, SAMD8, FBXO30, ZMYM4, C5orf15, CSNK2A1, ARL14EP, WNK1, GGNBP2, MKLN1, B4GALT1, SGMS2, TMED7, PTER, TAX1BP1, SERINC3, CTTNBP2NL, ANKRD17, AFF4, CPEB4, TP53BP2, UBLCP1, SLC31A1, ZFYVE9, FRG1,
ADAM10, GATAD2B, OGFRL1, TOR1AIP1, MYO10, IPO9, SLC36A4, ZNF770, ELMOD2, CLDN12, AGFG1, ERO1B, FBXO38, ZNF502, GALNT1, REXO2, PTPN14, MFSD6, BRWD3, FIP1L1, ASXL2, EVI5, ODR4, TRIM32, TASOR,
ATP2A2, HSD17B12, OSBP, ABCB7, ZBTB41, SMARCC1, DNAJC3, WDR26, ZNF644, SREK1IP1, RIOX2, AHCTF1, UFSP2, CREG1, HIPK3, CYFIP1, RNF144B, CDC42BPA, USP28, MOSMO, SERTAD4, TMEM237, DPH5, TSNAX, SLC17A5,
MIA3, FAM20B, NUP133, SGCE, SMARCAD1, TULP3, SEC22C, ARL1, NSD3, FKTN, PYROXD1, LRP6, TMEM123, GNPDA2, ATRN, PAQR3, DCAF6, IPO7, SDAD1, LZTFL1, UBE3A, PSME4, RHOT1, FGD6, SLC44A3,
CD46, CTNND1, ZNF518B, YTHDF3, CUL5, IQGAP1, AQR, GOLGA7, TBL1XR1, PTPRA, ANO10, AFF1, TM9SF2, SAR1A, REEP3, HHAT, KDSR, STT3A, NEDD4L, KIAA1143, DDHD2, APLP2, LIMCH1, TCEAL9, UBR1,
DARS1, FAM114A2, ATL3, EGLN1, SNX19, AP2B1, PJA2, ATP11B, UBQLN2, CWC15, ADSS2, TTC13, ZDHHC5, G3BP2, COPB1, CASK, HADHA, VPS4B, YTHDC2, UBR2, SLC30A9, KIF1B, SLC30A7, CAPN2, ETV3,
FLNB, RAB11FIP2, CNIH4, TTC1, YOD1, CANX, AGA, IL6ST, ARHGAP21, ZDHHC9, HEATR1, PSMD1, AHR, MGST3, RNMT, CCDC50, SLC39A10, ADAM9, BLTP3B, FAM114A1, B4GALT5, GNG12, ATP2C1, JRKL, CALU,
PHF20, NCKAP1, CYP2R1, IFNAR1, ERICH2, ITFG1, AIDA, USP9X, TSEN15, MAP9, UBE2E2, STRN, BRD7, CPNE8, DTL, RO60, WAC, PWP1, EIF4G2, CRYBG3, RIMOC1, SELENOF, YAP1, AHCYL1, METAP2
